peptidyl-tyrosine sulfation
Mus musculus, Gene Ontology annotations

The sulfation of peptidyl-tyrosine residues to form peptidyl-O4'-sulfo-L-tyrosine.

Identifier: GO:0006478
Synonyms: peptidyl-tyrosine sulphation
Parent terms: is a protein sulfation
Aspect: biological process
Evidence codes: IDA direct assay; IMP mutant phenotype; ISO sequence orthology; ISS sequence or structural similarity

Genes annotated directly (4):
- Slc35b3 (solute carrier family 35, member B3): involved in, IMP PMID:20011239
- Tpst2 (protein-tyrosine sulfotransferase 2): acts upstream of or within, IMP (occurs in sperm) PMID:17046811; IMP (occurs in epididymis) PMID:17046811 | involved in, IDA PMID:9733778; ISS; ISO
- Tpst1 (protein-tyrosine sulfotransferase 1): acts upstream of or within, IMP (occurs in sperm) PMID:17046811; IMP (occurs in epididymis) PMID:17046811 | involved in, IDA PMID:9501187
- Slc35b2 (solute carrier family 35, member B2): involved in, IMP PMID:20011239
